Disease: hypercalcemia, infantile, 2
Species: Homo sapiens
Database: GenCC gene-disease validity submissions
Identifier: MONDO:0014851

Genes (1):
- SLC34A1 (solute carrier family 34 member 1): moderate (autosomal recessive, Ambry Genetics); definitive (autosomal recessive, ClinGen) PMID:8327470 PMID:9560283; strong (autosomal recessive, Labcorp Genetics (formerly Invitae)) PMID:26047794; strong (autosomal recessive, PanelApp Australia) PMID:12324554 PMID:26047794
